PD228478
Homo sapiens, Probes & Drugs

Targets (9):
- HTT (huntingtin): biochemical pActivity 5.55
- TIMM10 (translocase of inner mitochondrial membrane 10): biochemical pActivity 4.2
- HPGD (15-hydroxyprostaglandin dehydrogenase): biochemical pActivity 5.55
- IMPA1 (inositol monophosphatase 1): biochemical pActivity 4.55
- DYRK1A (dual specificity tyrosine phosphorylation regulated kinase 1A): biochemical pActivity 5.96
- ALOX15 (arachidonate 15-lipoxygenase): biochemical pActivity 4.9
- HSD17B10 (hydroxysteroid 17-beta dehydrogenase 10): biochemical pActivity 4.6
- KDM4E (lysine demethylase 4E): biochemical pActivity 4.6
- ALDH1A1 (aldehyde dehydrogenase 1 family member A1): biochemical pActivity 5.45
